# TG(22:1(13Z)/22:1(13Z)/20:5(5Z,8Z,11Z,14Z,17Z))

Organism: Homo sapiens
Source: Harmonizome dataset HMDB Metabolites of Enzymes
Set type: metabolite
Association: protein-metabolite associations by manual literature curation
Measurement: association by literature curation

Genes (34):
LIPF, PLB1, MGLL, DGAT1, APOC3, PNPLA3, SLC27A1, PNLIPRP1, APOA5, APOA4, CEL, PNLIPRP2, CPT2, MOGAT1, P4HB, PNLIP, DGAT2, LPL, MOGAT2, LIPA, CD36, LIPC, PNPLA4, LIPG, APOA1,
APOB, MTTP, CES1, CPT1B, CETP, LIPE, CPT1A, APOE, MOGAT3

Link: http://www.hmdb.ca/metabolites/HMDB51642
